Organism: Schizosaccharomyces pombe
Source: PomBase single-locus phenotype annotations

Genes whose perturbation gives this phenotype (3):
- fus1 (formin Fus1): fus1-N(1-730) (partial_amino_acid_deletion, Overexpression, microscopy) PMID:36202103; fus1-N(93-792) (partial_amino_acid_deletion, Overexpression, microscopy) PMID:36202103; fus1-N(1-792) (partial_amino_acid_deletion, Overexpression, microscopy) PMID:36202103; 3 more
- pom1: pom1-2 (unknown, Not assayed or wild type, microscopy) PMID:18328707
- tea1: tea1delta (deletion, microscopy) PMID:18328707

Further genes annotated to more specific terms (2):
dis2, scd2

Phenotype: protein mislocalized to cell tip
A cell phenotype observed in the vegetative growth phase of the life cycle in which a protein that is not normally found at the cell tip is observed there.
Identifier: FYPO:0003527
Synonyms: ectopic protein localization to cell tip; protein mislocalised to cell tip; protein mislocalised to cell tip during vegetative growth; protein mislocalized to cell end; protein mislocalized to cell tip during vegetative growth
Parent terms: is a mislocalized protein during vegetative growth
Child terms with annotated genes: protein mislocalized to non-growing cell tip (2); protein mislocalized to cell cortex of cell tip (1)
